GO term: negative regulation of T cell mediated immunity
Species: Rattus norvegicus
Database: Gene Ontology annotations
Description: Any process that stops, prevents, or reduces the frequency, rate, or extent of T cell mediated immunity.
Identifier: GO:0002710
Synonyms: down regulation of T cell mediated immunity; down-regulation of T cell mediated immunity; downregulation of T cell mediated immunity; negative regulation of T lymphocyte mediated immunity; negative regulation of T-cell mediated immunity; negative regulation of T-lymphocyte mediated immunity
Parent terms: is a negative regulation of lymphocyte mediated immunity; is a regulation of T cell mediated immunity; is a negative regulation of adaptive immune response based on somatic recombination of immune receptors built from immunoglobulin superfamily domains
Regulates: negatively regulates T cell mediated immunity
Child terms with annotated genes: negative regulation of type IV hypersensitivity (2); negative regulation of T cell mediated cytotoxicity (9); negative regulation of T cell cytokine production (11); negative regulation of T cell mediated immune response to tumor cell (11)
Aspect: biological process
Evidence codes: ISO sequence orthology

Genes annotated directly (4):
- Cd80 (Cd80 molecule): involved in, ISO
- Clec4g (C-type lectin domain family 4, member G): acts upstream of or within, ISO
- Dusp22 (dual specificity phosphatase 22): acts upstream of or within, ISO
- Nod2 (nucleotide-binding oligomerization domain containing 2): acts upstream of or within, ISO

Further genes annotated to more specific terms (32):
- Ahr (aryl hydrocarbon receptor)
- Foxp3 (forkhead box P3)
- Klrd1 (killer cell lectin like receptor D1)
- Ceacam1 (CEA cell adhesion molecule 1)
- RT1-CE5 (RT1 class I, locus CE5)
- Ppp3cb (protein phosphatase 3 catalytic subunit beta)
- Pdcd1 (programmed cell death 1)
- Hfe (homeostatic iron regulator)
- Slamf1 (signaling lymphocytic activation molecule family member 1)
- Lag3 (lymphocyte activating 3)
- Ifnb1 (interferon beta 1)
- Nckap1l (NCK associated protein 1 like)
- Smad7 (SMAD family member 7)
- Lao1 (L-amino acid oxidase 1)
- Xcl1 (X-C motif chemokine ligand 1)
- RT1-M3-1 (RT1 class Ib, locus M3, gene 1)
- Lilrb4 (leukocyte immunoglobulin like receptor B4)
- Il4i1 (interleukin 4 induced 1)
- Vsir (V-set immunoregulatory receptor)
- Usp5 (ubiquitin specific peptidase 5)
- Il7r (interleukin 7 receptor)
- Il20rb (interleukin 20 receptor subunit beta)
- Mapk3 (mitogen activated protein kinase 3)
- Cd274 (CD274 molecule)
- Spn (sialophorin)
- Ufl1 (Ufm1-specific ligase 1)
- Tbx21 (T-box transcription factor 21)
- 4930438A08Rikl (RIKEN cDNA 4930438A08 gene like)
- Muc4 (mucin 4, cell surface associated)
- Klrc1 (killer cell lectin like receptor C1)
- Arg1 (arginase 1)
- Ptprc (protein tyrosine phosphatase, receptor type, C)
